RXRA (retinoid X receptor alpha) (part 5 of 8)
Homo sapiens, UniBind robust binding sites

Method: ChIP-seq peaks with a well-placed motif match, within 1000 bases of a transcription start site; from most of the collection's experiments

Genes with a site, most supported first, continued:
PROK1, INKA2, INKA2-AS1, KCND3, LINC02884, PPM1J, ENSG00000229020, RLIMP2, PTPN22, BCAS2, DENND2C, NGF-AS1, AL049825.1, VANGL1, SLC22A15, ATP1A1-AS1, TENT5C, TENT5C-DT, SPAG17, LOC105378930, AL359915.1, LINC01780, HAO2, HAO2-IT1, ENSG00000249798,
ZNF697, REG4, SEC22B, LOC124904631, RNVU1-4, ENSG00000290121, NBPF20, POLR3C, RNF115, PIAS3, AC243547.2, TXNIP, ENSG00000287978, LOC124904634, RNVU1-8, CHD1L, ENSG00000274020, ENSG00000280649, ENSG00000285062, ENSG00000286185, NOTCH2NLC, ANP32E, RNU2-17P, CA14, AC242988.1,
RN7SL600P, ENSA, LOC112268239, SEMA6C, ENSG00000289288, TIPE2, RN7SL444P, PI4KB, AL391069.3, SELENBP1, TUFT1, AL365436.2, MRPL9, OAZ3, AL450992.1, S100A11, S100A1, LOC101928059, RPL34P5, IL6R, PSMD8P1, AL162591.2, EFNA4, EFNA4-EFNA3, GON4L,
SYT11, LOC124900449, GLMP, NES, CRABP2, HDGF, NTRK1, KIRREL1, CD1D, OR10AA1P, IFI16, ENSG00000289484, ENSG00000271890, OR10J6P, CRPP1, CRP, IGSF9, PEA15, SLAMF1, ITLN1, F11R, ARHGAP30, FCER1G, CFAP126, ENSG00000288670,
FCRLB, HSD17B7, MAEL, ILDR2, GPA33, CD247, AL359962.3, TIPRL, AL031275.1, SCYL3, KIFAP3, LOC646804, FMO3, FMO1, MIR199A2, ENSG00000230630, DARS2, CENPL, RC3H1, RC3H1-DT, RABGAP1L-AS1, MRPS14, KIAA0040, TNR, ENSG00000120341,
RALGPS2, FAM20B, TOR3A, TOR1AIP2, CEP350, STX6, MR1, IER5, GLUL, DHX9, ENSG00000287808, NCF2, ENSG00000289099, ENSG00000290066, GS1-204I12.4, PRG4, PTGS2, ENSG00000273129, RGS18, AL136987.1, RGS2-AS1, RGS2, GLRX2, CFH, ENSG00000289697,
CFHR3, LOC100996886, CFHR4, CFHR5, RIDAP1, NR5A2, AC097065.2, ZNF281, CAMSAP2, ASCL5, IPO9, IPO9-AS1, ENSG00000223774, LMOD1, AL691482.3, KDM5B, ENSG00000214796, LARP7P1, ENSG00000236035, PLEKHA6, LEMD1, PM20D1, RAB7B, MAPKAPK2, RPS14P1,
IL10, IL20, ENSG00000226945, PIGR, YOD1, ENSG00000203709, ENSG00000259815, HSD11B1-AS1, TRAF3IP3, C1orf74, UTP25, ENSG00000203706, KCNH1, ENSG00000234233, ENSG00000288738, PACC1, NENF, LOC105372906, VASH2, PROX1-AS1, AL606537.1, CENPF, BPNT1, IARS2, MTARC2,
ENSG00000286231, ENSG00000221571, LOC124900455, LINC01352, AL445423.1, HLX, HLX-AS1, ENSG00000289142, AL360013.3, LOC105372937, LINC02257, AL359979.1, SEPTIN7P13, ENSG00000291068, RN7SKP49, FBXO28, LOC101927143, CNIH4, WDR26, DNAH14, AC099066.1, SRP9, ENSG00000272562, ENSG00000275406, PARP1,
ENSG00000287627, STUM, ITPKB-IT1, PSEN2, ENSG00000288674, ENSG00000228525, RNF187, ENSG00000279306, RHOU, CCSAP, NUP133, ENSG00000223635, PGBD5, LOC124904544, FAM89A, TSNAX, TSNAX-DT, TSNAX-DISC1, ENSG00000287856, ENSG00000229228, SIPA1L2, NTPCR, MAP3K21, AL160408.4, ENSG00000286263,
AL732292.2, LOC124904559, AL139161.1, ENSG00000229291, GPR137B, EDARADD, LGALS8-AS1, GREM2, AL662889.1, CATSPERE, DESI2, ZNF669, ZMYND11, DIP2C-AS1, DIP2C, ENSG00000289882, KLF6, ENSG00000288755, AC025822.2, AKR1C3, AL355303.2, ENSG00000242147, MIR3155A, MIR3155B, LINC00707,
ENSG00000285988, ENSG00000238266, LINC00706, ENSG00000285845, ITIH2, ENSG00000289897, SFTA1P, ENSG00000289920, RN7SL198P, ENSG00000252438, RNU6ATAC39P, SUV39H2, ENSG00000272853, CACNB2, DNAJC1, MSRB2, ENSG00000286924, OTUD1, AL512603.2, PRTFDC1, ENSG00000285859, ENSG00000236894, ANKRD26, AL160291.1, AL355501.1,
RNA5SP308, LOC124902403, LOC105376478, ENSG00000289898, AL590068.1, AL359546.1, ENSG00000234811, RNU6-1244P, PARD3, AL392046.1, ENSG00000271335, FZD8, ZNF37A, ENSG00000283930, ZNF37BP, ENSG00000259869, CSGALNACT2, CSGALNACT2-DT, ZNF32, TMEM72, AL353801.1, DEPP1, WASHC2C, ENSG00000290460, MSMB,
GLUD1P2, GDF2, ENSG00000254929, ENSG00000264404, AC245041.2, WDFY4, TMEM273, ERCC6, OGDHL, WASHC2A, WASHC2EP, ASAH2, ASAH2B, AL589794.2, PRKG1, DKK1, PRKG1-AS1, ZWINT, LOC124902546, CISD1, BICC1, LOC102724768, FAM13C, LOC107984236, TMEM26,
TMEM26-AS1, JMJD1C-AS1, REEP3, ENSG00000228065, DNA2, TET1, LOC101928994, ENSG00000235645, LOC124902444, SAR1A, PPA1, LRRC20, ADAMTS14, ENSG00000279406, VSIR, MCU, POFUT4, ENSG00000279689, ZSWIM8, AC022400.2, ZNF503-AS1, LRMDA, AC010997.2, AL589863.2, AC010163.1,
AL583852.1, ENSG00000229616, AL359195.1, ENSG00000226659, AL603756.1, ENSG00000280134, KLLN, ENSG00000237205, LOC124902477, IFIT1, PPP1R3C, FGFBP3, BTAF1, CEP55, AL139124.1, TBC1D12, ENSG00000234026, SORBS1, TM9SF3, ARHGAP19, ARHGAP19-SLIT1, UBTD1, ANKRD2, HOGA1, ENSG00000249967,
PI4K2A, MARVELD1, HPS1, HPS1-AS1, ENSG00000289758, COX15, CUTC, ENSG00000285932, ABCC2, HIF1AN, SEMA4G, OGA, KCNIP2-AS1, PPRC1, ELOVL3, MIR146B, ARL3, SFXN2, ENSG00000166272, CYP17A1, CNNM2, LOC107984265, ENSG00000273485, NEURL1-AS1, ENSG00000289972,
SLK, ENSG00000289744, LOC102724351, SFR1, GSTO2, MIR4680, GPAM, AL158212.5, HABP2, ADRB1, FHIP2A, GFRA1, GRK5-AS1, SEC23IP, NSMCE4A, IKZF5, ACADSB, OAT, FAM53B, ENSG00000214807, EDRF1, AL158835.2, FANK1, CLRN3, PTPRE,
C10orf143, BNIP3, PWWP2B, ZNF511, ZNF511-PRAP1, AL360181.1, MIR3944, AL161645.1, BET1L, MIR6743, ENSG00000289568, PKP3, LOC124906938, HRAS, PHRF1, TALDO1, GATD1, GATD1-DT, AP006621.1, AP2A2, TOLLIP, TOLLIP-DT, FAM99A, IFITM10, ENSG00000230834,
TNNI2, LSP1, IGF2, RNU6-878P, RPL26P30, CD81, LOC105376520, ZNF195, FAM86GP, ART5, ENSG00000230593, LINC02749, TRIM68, OR51I2, TRIM6, TRIM6-TRIM34, TRIM34, LOC101927825, LOC644169, RRP8, ILK, AC091564.2, AC091564.6, SYT9, OLFML1,
PPFIBP2, COX6CP5, TRIM66, RPL27A, CTR9, KC877392.1, AC009806.1, BMAL1, ENSG00000290083, ENSG00000254791, ENSG00000256206, CALCP, ENSG00000253072, C11orf58, ENSG00000290957, PIK3C2A, NUCB2, KCNC1, SERGEF, SAA2, RNA5SP333, SAA2-SAA4, SAA1, RNA5SP334, LDHC,
ZDHHC13, E2F8, NAV2-AS5, NAV2-AS4, NAV2-AS3, FIBIN, LGR4, MIR8087, AC110058.1, ENSG00000281880, WT1-AS, WT1, ENSG00000273677, ENSG00000278045, ENSG00000278822, EIF3M, DEPDC7, CD59, ENSG00000289526, ENSG00000215380, FJX1, RAG1, TRAF6, ENSG00000280331, IFTAP,
RAG2, API5, AC068205.1, HSD17B12, ENSG00000255267, LINC02716, ENSG00000255007, SPI1, SLC39A13-AS1, RAPSN, RN7SL652P, ENSG00000290402, SSRP1, RTN4RL2, AP002893.1, SERPING1, MIR130A, OR9Q1, GLYAT, GLYATL1, ENSG00000254786, FAM111B, ENSG00000289635, FAM111A-DT, LOC100422399,
DTX4, OR4D9, PATL1-DT, MS4A6A, CCDC86, PTGDR2, TKFC, TMEM216, TMEM258, FEN1, MIR611, BEST1, EEF1DP8, ENSG00000254454, AHNAK, AP001458.1, B3GAT3, SLC22A25, ENSG00000256847, SLC22A9, PLAAT4, ZFTA, RNU6-1306P, OTUB1, FERMT3,
AP001453.2, PLCB3, LINC02723, MIR192, MIR194-2, MIR194-2HG, ENSG00000270775, AP003068.1, ZNHIT2, AP003068.3, ENSG00000278952, MRPL49, FAU, ENSG00000254455, FRMD8, FAUP4, OVOL1, EFEMP2, FIBP, PACS1, B4GAT1, DPP3, BBS1, ZDHHC24, ACTN3,
CTSF, RHOD, SSH3, AP003419.2, AIP, ENSG00000231793, ACY3, FAM86C2P, LINC02754, UNC93B1, MIR4691, C11orf24, LOC105369363, TESMIN, CPT1A, LINC01488, ANO1, AP003555.2, AP000879.2, FADD, ENSG00000255539, CTTN, ENSG00000246889, LINC01537, MIR139,
AP003065.2, ARHGEF17, PLEKHB1, PAAF1, COA4, LIPT2, LIPT2-AS1, SPCS2, XRRA1, NEU3, ENSG00000255136, GDPD5, LINC02757, TSKU-AS1, MYO7A, ENSG00000255115, DDIAS, RAB30-DT, CCDC89, SYTL2, RNU6-560P, AP003059.2, FZD4, FZD4-DT, NAALAD2,
CHORDC1, ENSG00000280367, CEP295, MED17, PANX1, MRE11, ANKRD49, FUT4, ENSG00000280167, MAML2, CCDC82, JRKL, ARHGAP42, ARHGAP42-AS1, CEP126, WTAPP1, CASP4, AASDHPPT, KBTBD3, GUCY1A2, CWF19L2, SLC35F2, EXPH5, ARHGAP20, POU2AF3,
ENSG00000288097, C11orf52, IL18, ENSG00000214264, RNU7-187P, ZBTB16, AP002755.1, REXO2, AP003174.1, APOA1, BACE1, IL10RA, MPZL3, TTC36, IFT46, ARCN1, TREH, DDX6, AP004609.3, ENSG00000254621, VPS11, LOC124902769, HMBS, LOC124902771, GRIK4,
SC5D, ENSG00000289391, OR8G2P, ENSG00000255045, ESAM-AS1, MSANTD2, MSANTD2-AS1, CCDC15, CCDC15-DT, EI24, CHEK1, ENSG00000288907, DDX25, PUS3, AP000821.1, RPL35AP26, DCPS, TIRAP-AS1, GSEC, ENSG00000254607, ENSG00000289398, ENSG00000289936, SENCR, NFRKB, ENSG00000274197,
B3GAT1-DT, AC026369.2, ENSG00000256540, LOC102723544, WNK1, FBXL14, TSPAN9, CRACR2A, ENSG00000283138, ENSG00000242444, FERRY3, RAD51AP1, VAMP1, CHD4, ENSG00000285238, P3H3, ATN1, U47924.1, C1S, C1R, CLSTN3, ENSG00000290059, C3AR1, FAM90A1, ALG1L10P,
FAM86FP, AC092745.5, AC092490.2, RIMKLB, LINC00612, A2M-AS1, PZP, ENSG00000214826, CLEC12A, MAGOHB, TAS2R12P, SMIM10L1, AC134349.1, DDX47, RPL13AP20, GPRC5D-AS1, HEBP1, RNA5SP353, H4C16, ARHGDIB, MGST1, PLEKHA5, SLCO1B3, SLCO1B1, GYS2,
AC008250.2, ABCC9, ST8SIA1, C2CD5, ENSG00000250166, DNAI7, ETFRF1, RASSF8, ENSG00000255968, SSPN-AS1, INTS13, FGFR1OP2, PPFIBP1, REP15, AC009509.2, AC009511.2, CCDC91, AC022364.1, AC012150.1, ENSG00000226472, ENSG00000290531, BICD1, BICD1-AS1, DNM1L, ENSG00000244743,
PKP2, ENSG00000257718, ABCD2, AC025031.4, SLC38A4, PCED1B-AS1, AC008083.2, SLC48A1, KANSL2, CACNB3, FKBP11, ARF3, ENSG00000272822, DHH, MCRS1, BCDIN3D-AS1, ENSG00000257531, AC008121.2, TFCP2, DAZAP2, BIN2, SCN8A, ACVRL1, OR7E47P, SLC61A1,
ESPL1, MAP3K12, HOXC9, HOXC-AS1, ENSG00000273046, ENSG00000258086, AC079313.2, NCKAP1L, TESPA1, OR10AE3P, AC009779.5, ORMDL2, SARNP, ANKRD52, CS, ENSG00000257303, STAT2, APOF, GLS2, ENSG00000285528, PTGES3, RDH16, ACKR5, INHBC, CDK4,
AC025165.4, AVIL, ENSG00000257953, LOC101927608, TAFA2, USP15, MIR6125, MON2, MON2-AS1, SRGAP1, ENSG00000256083, IRAK3, GRIP1, RAP1B, ENSG00000257818, CCT2, MIR3913-1, MIR3913-2, RAB3IP, LGR5, GLIPR1L2, KRR1, ENSG00000257839, BBS10, YWHAQP7,
PAWR, TMTC2, AC091214.1, SLC6A15, AC079598.1, AC010201.3, AC010201.2, GALNT4, ENSG00000270344, ENSG00000279939, ATP2B1-AS1, ENSG00000257725, ENSG00000258224, UBE2N, AC073655.1, TMCC3, KRT19P2, MIR492, USP44, LTA4H, ELK3, NR1H4, AC010205.1, GNPTAB, IGF1,
TDG, ENSG00000288744, EID3, CHST11, ENSG00000289557, AC078874.1, CKAP4, RPL30P12, TMEM263-DT, PRDM4, AC087893.2, DAO, RNA5SP372, AC007637.1, KCTD10, UBE3B, RNU4-32P, TRPV4, IFT81, ALDH2, RPL6, SLC8B1, PLBD2, SDS, ENSG00000257359,
TBX3-AS1, LOC124900329, AC079384.1, AC125603.3, SPRING1, RNFT2, ENSG00000290033, FBXO21, AC131159.1, PEBP1, CIT, RAB35, RAB35-AS1, RPS20P31, RNU6-1088P, TRIAP1, GATC, NRAV, ENSG00000279001, P2RX7, LOC124903037, ENSG00000256742, MLXIP, AC127002.2, HCAR1,
CCDC62, VPS37B, ARL6IP4, PITPNM2, NCOR2, RNU6-927P, LINC00939, LINC02826, ENSG00000256128, ENSG00000249345, AC079949.3, SLC15A4, GLT1D1, LINC02418, AC055717.2, ENSG00000279343, STX2, ENSG00000279993, SFSWAP, EP400, NOC4L, DDX51, GOLGA3, PSPC1, ZMYM5,
AL355001.2, ENSG00000260131, MICU2, MIPEP, PCOTH, SPATA13, CDK8, ENSG00000218198, LINC00543, POMP, ENSG00000289569, ENSG00000122043, LINC00365, AL161893.1, ENSG00000236094, BRCA2, ZAR1L, STARD13, AL627232.1, AL139383.1, NBEA, CCDC169, CCDC169-SOHLH2, RFXAP, SUPT20H,
UFM1, LINC00571, RLIMP1, ENSG00000229473, ELF1, NAA16, AKAP11, EPSTI1, AL512506.1, NRAD1, ENSG00000230731, ENSG00000280357, NUFIP1, GPALPP1, SNORA31B, SLC25A30, ENSG00000251015, CPB2, MED4, CYSLTR2, ARL11, ENSG00000275559, RPL18P10, AL158195.1, NEK3,
ENSG00000285323, MRPS31P5, THSD1, PCDH20, BORA, MZT1, COMMD6, KCTD12, EDNRB, OBI1-AS1, AL158064.1, GPC6, ABCC4, RN7SKP8, SLC15A1, MIR623, RNU1-24P, AL163534.1, NALF1, AL359436.1, AL161431.1, LINC00676, AL162497.1, LINC03082, MIR8073,
COL4A2-AS1, RAB20, AL353704.1, MCF2L, ENSG00000235280, ENSG00000289354, PROZ, LINC00454, CDC16, TTC5, AL356019.1, ENSG00000238344, OSGEP, APEX1, ENSG00000259060, ENSG00000259171, ENSG00000136315, TRAJ22, ENSG00000259003, ENSG00000259054, PRMT5, PRMT5-DT, ENSG00000258457, ENSG00000259132, CDH24,
LOC105370705, CEBPE, PPP1R3E, DHRS2, ENSG00000270618, ENSG00000259334, PSME1, REC8, CHMP4A, ENSG00000254692, RABGGTA, AL096870.6, AL096870.8, RIPK3, NFATC4, ENSG00000287481, NOVA1, NOVA1-DT, FOXG1, LINC01551, AP4S1, NUBPL, ENSG00000257155, AL355112.1, ENSG00000258704,
ENSG00000257720, MIPOL1, AL121790.2, ENSG00000289903, FOXA1, CLEC14A, LOC100422334, ENSG00000259121, GEMIN2, PNN, PNN-AS1, AL139099.1, KLHDC1, KLHDC2, MIR6076, CDKL1, AL359397.1, LOC105370489, GNG2, NID2, ENSG00000258694, TXNDC16, GPR137C, STYX, AL352979.4,
GMFB, SAMD4A, MAPK1IP1L, DLGAP5, ATG14, KTN1, KTN1-AS1, LOC102723670, TMEM260, CCDC198, TOMM20L, ENSG00000258658, DHRS7, PRKCH-AS2, SNAPC1, PPP2R5E, ENSG00000261242, ESR2, AL161756.1, HSPA2, HSPA2-AS1, PLEKHG3, ENSG00000289290, PALS1, PLEK2,
PLEKHH1, PIGH, ARG2, VTI1B, ENSG00000258623, ENSG00000258531, ACTN1-DT, SLC10A1, MED6, AC004825.2, AC004817.3, SIPA1L1, MIR7843, AC005280.2, ENSG00000285006, RIOX1, ACOT6, MLH3, AF111167.1, TGFB3, ENSG00000288762, ENSG00000289347, AHSA1, VIPAS39, NRXN3,
TSHR, ENSG00000258675, AL049775.2, HISLA, SPATA7, ZC3H14, EFCAB11, ENSG00000259053, TTC7B, CCDC88C, ENSG00000278342, LGMN, GOLGA5, BTBD7, UNC79, OTUB2, SERPINA10, ENSG00000289541, ENSG00000258805, AL356017.1, C14orf132, ENSG00000258793, VRK1, CCDC85C, AL160313.1,
RNU1-47P, ENSG00000271198, ENSG00000258982, SLC25A29, MIR345, BEGAIN, ENSG00000275161, LINC02285, WDR20, AMN, ENSG00000259515, ENSG00000288610, ENSG00000259717, ENSG00000259374, ENSG00000270705, AL161669.3, RPL17P4, PPP1R13B, AL132712.1, ASPG, C14orf180, CRIP1, ENSG00000257341, ENSG00000254279, ENSG00000276141,
ENSG00000290399, NIPA2, TUBGCP5, SNRPN, ENSG00000214265, SNURF, ENSG00000224078, SNORD115-13, AC127522.1, LCIIAR, ARHGAP11A, ENSG00000262728, ARHGAP11A-SCG5, FMN1, ENSG00000215296, LPCAT4, CDIN1, ENSG00000261635, MEIS2, ENSG00000278621, FSIP1, LOC105370941, GPR176-DT, INAFM2, IVD,
BAHD1, RTF1, RPAP1, LOC105370791, JMJD7-PLA2G4B, JMJD7, AC020659.2, MIR4310, SPTBN5, SNAP23, MAP1A, MIR1282, SPG11, DUOX1, RNU6-953P, COXFA4L3, AC090527.3, SQOR, ENSG00000287439, CEP152, ENSG00000259700, ATP8B4, SLC27A2, RPS13P8, ENSG00000259709,
GNB5, ENSG00000259577, ONECUT1, AC018926.2, PRTG, LINC00926, AQP9, AC092756.1, ENSG00000259238, RORA, AC009560.1, ENSG00000259370, ENSG00000259498, USP3, SNX22, PPIB, PLEKHO2, ENSG00000249240, PDCD7, DENND4A, ENSG00000289992, TIPIN, LINC01169, CLN6, AC027088.2,
AC026583.1, LARP6, ENSG00000260173, PARP6, ADPGK-AS1, ENSG00000259259, LOXL1-AS1, LOXL1, STRA6, ARID3B, CYP1A2, CSK, SCAMP2, FAM219B, RPP25, ENSG00000260483, NEIL1, ENSG00000275645, MIR631, PTPN9, CSPG4, UBE2Q2, NRG4, ENSG00000278991, AC104758.2,
AC090260.1, IDH3A, LOC646938, MORF4L1, ENSG00000279235, RASGRF1-AS1, MTHFS, AC015871.7, MESD, ENSG00000277782, LOC128071545, IL16, ENSG00000284709, RPS17, ENSG00000278013, ENSG00000284803, RAMAC, BTBD1, MIR4515, TM6SF1, AC012291.2, MIR7706, AC021739.5, ENSG00000259195, DET1,
ENSG00000173867, FANCI, ENSG00000259685, ENSG00000275674, IQGAP1, CRTC3, AC021422.1, LINC01585, LOC105370969, RN7SL363P, FURIN, VPS33B, VPS33B-DT, AC068831.6, ENSG00000284946, ENSG00000258665, ENSG00000289066, AC106028.4, ENSG00000289200, ENSG00000288872, ENSG00000289017, AC108457.1, ENSG00000258476, IGF1R, ENSG00000261054,
HSP90B2P, AC015660.5, LYSMD4, LOC124903567, LINC02348, POLR3K, SNRNP25, MPG, NPRL3, LUC7L, ENSG00000230428, PIGQ, NHLRC4, STUB1, STUB1-DT, Z92544.2, ANTKMT, MSLN, LMF1, ENSG00000259910, ENSG00000280062, JPT2, LINC00254, ENSG00000289722, NHERF2,
PKD1, MIR3180-5, TEDC2-AS1, NTN3, TBC1D24, AC106820.4, SRRM2, SRRM2-AS1, PKMYT1, AC004233.3, HCFC1R1, THOC6, RNU1-22P, ZSCAN10, ENSG00000228146, AC108134.2, ZNF200, TIGD7, ZNF75A, NAA60, DNASE1, CREBBP, LOC105371062, GLIS2, VASN,
MGRN1, ENSG00000285952, NAGPA, EEF2KMT, AC026458.2, ABAT, TMEM186, CARHSP1, CARHSP1-DT, HAPSTR1, AC012178.1, ENSG00000261617, AC131649.1, AC027277.1, LINC01290, CLEC16A, SNN, RSL1D1, ENSG00000263307, SNX29, NPIPB2, ENSG00000259899, ENSG00000241932, U95743.1, ERCC4,
AC130650.2, LINC03107, AC138932.5, PKD1P6, AC126763.1, MIR3180-4, BMERB1, ABCC6, AC136624.1, SMG1, ITPRIPL2, ENSG00000261427, GDE1, ACSM1, PDZD9, POLR3E, OTOAP1, USP31, CCNYL7, ARHGAP17, AC109449.1, IL21R, APOBR, NUPR1, ENSG00000271495,
SGF29, AC020765.2, AC145285.6, LAT, ENSG00000284685, AC009093.4, ENSG00000205534, SLC7A5P1, ENSG00000288632, C16orf54, AC009133.3, KIF22, PRRT2, ENSG00000280893, YPEL3, YPEL3-DT, ZNF771, SEPHS2, AC116348.3, ENSG00000261680, BCL7C, MIR762, AC135048.2, ENSG00000280160, PYCARD-AS1,
PYCARD, ITGAM, ARMC5, KRABD5, ORC6, ENSG00000260889, GPT2, LOC105371240, HEATR3, ENSG00000259843, MIR6771, ENSG00000260249, LINC02128, AC009166.3, AC009166.1, ENSG00000260057, LOC107984901, RBL2, ENSG00000279344, FTO, CES1, CES5A, MIR3935, BBS2, MT2A,
MT1E, MT1X, ENSG00000259827, CFAP69P1, CPNE2, ENSG00000260148, CX3CL1, CIAPIN1, COQ9, CCDC102A, USB1, ZNF319, ENSG00000261234, AC012325.1, TK2, AC010542.4, CMTM3, CMTM4, DYNC1LI2, DYNC1LI2-DT, CES3, CES4A, E2F4, FBXL9P, TMEM208,
FHOD1, RIPOR1, AC027682.6, PARD6A, CENPT, NRN1L, ENSG00000261884, PSMB10, DPEP2, RNA5SP429, RNU7-42P, SNTB2, VPS4A, TMED6, ENSG00000259900, NOB1, PDXDC2P-NPIPB14P, PDXDC2P, ENSG00000290709, SMG1P7, IL34, TAT, RNU6-208P, AC009097.3, PKD1L3,
ENSG00000289937, PMFBP1, ENSG00000279757, ENSG00000279591, LDHD, AC099508.2, ENSG00000280152, AC009054.2, GABARAPL2, ENSG00000260797, LINC01229, AC099313.1, CDYL2, C16orf46, ENSG00000245059, ENSG00000279021, ENSG00000279476, ENSG00000289733, ENSG00000197943, ENSG00000288554, CDH13-AS2, HSBP1, ENSG00000288849, NECAB2, TAF1C,
WFDC1, COTL1, USP10, AC025280.1, AC026469.1, ENSG00000270313, MIR5093, ENSG00000289932, IRF8, ENSG00000268804, AC092723.5, LINC01082, AC105429.1, ZCCHC14, KLHDC4, SLC7A5, AC134312.3, AC134312.4, AC138512.1, MIR5189, SNAI3, GALNS, TRAPPC2L, LOC101927793, ENSG00000261226,
AC135782.3, ZNF778-DT, RNU6-430P, DBNDD1, URAHP, AC133919.2, VPS53, GEMIN4, DBIL5P, GLOD4, MRM3, LOC101927727, ABR, YWHAE, PITPNA, SERPINF2, HIC1, SRR, NCBP3, CAMKK1, ENSG00000263312, ENSG00000263219, ANKFY1, TM4SF5, PSMB6,
C17orf107, CHRNE, MIR6864, MIR6865, NLRP1, LOC122526780, MED31, C17orf100, TEKT1, SLC16A11, DVL2, PHF23, YBX2, SENP3, SNORA48, RNF227, AC129492.2, ENSG00000263620, SNORD118, BORCS6, AURKB, KRABD2, NDEL1, MYH10, CCDC42,
GAS7, TMEM220, TMEM220-AS1, ENSG00000285220, AC015908.2, ENSG00000289964, AC005277.1, AC005304.2, COX10, COX10-DT, HS3ST3B1, ENSG00000251537, AC005324.5, ENSG00000237057, AC002553.1, ENSG00000243686, RNU6-862P, NCOR1, CENPV, TRPV2, ZNF624, AC098850.2, LINC02090, ENSG00000260328, MPRIP,
AC104024.4, AC055811.3, RASD1, RAI1, SMCR5, AC122129.2, ENSG00000279428, MIR6778, ENSG00000273018, ENSG00000154874, ENSG00000291090, ENSG00000289213, SLC5A10, LOC102724624, EPN2-AS1, MIR1180, AC115989.1, ULK2, SPECC1P2, TMEM11, TMEM11-DT, ENSG00000289453, NOS2, LYRM9, ENSG00000266202,
AC061975.7, ENSG00000273171, VTN, H3P41, UNC119, PIGS, ALDOC, SPAG5, ENSG00000227543, BLTP2, PROCA1, RPL23A, SNORD42B, NEK8, AC010761.4, ERAL1, TAOK1, AC068025.1, MIR4523, TP53I13, ENSG00000290082, AC104564.5, EFCAB5, BLMH, GOSR1,
AC011840.3, ENSG00000279431, ENSG00000290928, AC127024.2, MIR193A, AC003101.2, COPRS, LRRC37B, RHOT1, CDK5R1, AC079336.1, ENSG00000264458, MYO1D, MYO1D-DT, CCL8, SLFN11, CCL5, CCL3, CCL3L3, ENSG00000278638, DUSP14, ENSG00000289110, HNF1B, LOC105371757, NPEPPSP1,
MIR4734, AC006449.6, RNA5SP440, MIR6779, LASP1NB, RPL19, IKZF3, GSDMA, ENSG00000265799, THRA, ENSG00000287644, IGFBP4, ENSG00000279775, KRT222, ENSG00000264058, AC019349.1, KRT19, ENSG00000278954, JUP, KLHL10, ODAD4, DNAJC7, KAT2A, HSPB9, GHDC,
STAT5A, CAVIN1, ATP6V0A1, CNTNAP1, CCR10, AC100793.4, RAMP2, RAMP2-AS1, AARSD1, PTGES3L-AARSD1, RUNDC1, PTGES3L, ENSG00000279602, ENSG00000288909, RNU6-406P, MIR2117HG, MIR2117, CFAP97D1, MPP2, AC003102.1, ENSG00000288877, GRN, GJC1, EFTUD2, DNAAF19,
AC015936.2, HEXIM2-AS2, FMNL1, ENSG00000267121, KANSL1-AS1, ENSG00000289729, NPEPPS, OSBPL7, SKAP1-AS2, HOXB4, HOXB9, IGF2BP1, AC091133.3, ZNF652, ZNF652-AS1, ENSG00000204584, PPP1R9B, H1-9P, ENSG00000249406, TMEM92, XYLT2, CACNA1G, ANKRD40CL, MIR8059, AC005920.1,
AC005920.3, SPAG9, TOM1L1, HLF, AC007638.1, TMEM100, NOG, COIL, ENSG00000286732, ENSG00000279555, AC015813.1, DYNLL2-DT, TSPOAP1-AS1, SUPT4H1, RNF43, SEPTIN4-AS1, SEPTIN4, RNU1-52P, SMG8, GDPD1, YPEL2, HEATR6, APPBP2, ENSG00000259349, METTL2A,
TLK2, AC005972.3, CYB561, CCDC47, DDX42, ERN1, ENSG00000289957, ENSG00000291117, LRRC37A3, APOH, PSMD12, LOC124904047, KPNA2, ABCA9, ABCA6, ABCA5, KCNJ2, KCNJ2-AS1, LINC02097, SLC39A11, COG1, CD300C, AC064805.1, CD300LF, NHERF1,
ENSG00000266036, MIR3615, FDXR, CDR2L, MRPL58, ARMC7, SUMO2, NUP85, MIF4GD, MIF4GD-DT, TMEM94, SMIM5, AC087749.2, SAP30BP-AS1, ITGB4, ENSG00000267518, AANAT, UBE2O, RHBDF2, SNORD1B, SNORD1A, ST6GALNAC2, TNRC6C, SYNGR2, ENSG00000279886,
PGS1, SCAT1, LGALS3BP, ENPP7, LINC01978, ENSG00000289689, MIR4730, RPTOR, ENSG00000289764, CHMP6, AC127496.6, AC127496.5, MIR1250, CEP131, MIR4740, AC139149.1, PDE6G, ENSG00000262831, AC145207.2, SIRT7, MILIP, NOTUM, RAC3, RFNG, CCDC57,
AC132872.2, AC132938.2, CYBC1, AC132938.6, AC124283.3, ENSG00000265136, FN3KRP, ENSG00000263063, QTGAL, AP005262.2, CBX3P2, AP002478.2, ZBTB14, EPB41L3, MIR3976HG, ENSG00000263627, RAB31, GNAL, AP005137.2, AP005264.1, PRELID3A, ENSG00000267656, AP001198.2, LDLRAD4-AS1, AP005131.2,
ABHD3, MIR133A1, AC103987.2, AC091043.1, GATA6, GATA6-AS1, RMC1, AC090772.1, AQP4-AS1, CHST9, CDH2, DSC2, ENSG00000289619, LRRC37A7P, ENSG00000289064, ENSG00000280380, GAREM1, MOCOS, AC023043.4, MIR924HG, PIK3C3, SETBP1-DT, ATP5F1A, ARK2C, ENSG00000279366,
SMAD2, ENSG00000286583, RNA5SP456, MIR4743, SMAD7, DYM, SNORD58A, SMUG1P1, CCDC68, ATP8B1, MIR122HG, AC105105.1, RELCH, PIGN, ZCCHC2, VPS4B, ENSG00000264444, ENSG00000279221, LINC01910, RPS2P6, ENSG00000288828, TIMM21, FBXO15, ZNF407-AS1, TSHZ1,
LOC107985177, CCND3P2, ENSG00000266844, CTDP1, CTDP1-DT, AC068473.5, AC021594.2, ADNP2, PLPP2, RNF126, AC004156.1, PALM, AZU1, ELANE, CFD, ATP5F1D, CIRBP-AS1, ENSG00000248015, AC005256.1, AC005258.2, LMNB2, THOP1, ZNF57, ZNF77, TLE5,
DOHH, MFSD12, AC005786.2, PIP5K1C, CHAF1A, AC011498.3, ENSG00000280239, MYDGF, KDM4B, DUS3L, RANBP3, RANBP3-DT, RFX2, ENSG00000267299, AC011471.2, MLLT1, ENSG00000269680, SH2D3A, VAV1, ENSG00000267852, PEX11G, ZNF358, AC008878.4, XAB2, PET100,
ENSG00000268400, EVI5L, SNAPC2, ENSG00000289255, CD320, KANK3, MYO1F, ZNF699, ZNF559, ZNF559-ZNF177, ZNF266, ENSG00000287275, ZNF121, ZNF562, LOC124900430, PIN1, PIN1-DT, ENSG00000167807, FDX2, AC114271.1, MIR4748, MIR199A1, YIPF2, TIMM29, MIR6886,
KANK2, ANGPTL8, ZNF653, ENSG00000267477, ENSG00000289985, ZNF440, ZNF433, ZNF442, ENSG00000230310, FBXW9, TRIR, RNASEH2A, NFIX, MIR27A, MIR23A, MIR24-2, RFX1, AC022098.4, DDX39A, ADGRE2, WIZ, MIR1470, RASAL3, CYP4F2, CYP4F11,
ENSG00000279198, CHERP, AC008764.6, ENSG00000279748, ENSG00000279977, BABAM1, ENSG00000269307, ABHD8, CCDC194, MVB12A, AC010319.3, NIBAN3, FCHO1, RAB3A, AC005759.1, JUND, MIR3188, SSBP4, ELL, REX1BD, CRTC1, UPF1, HOMER3, ENSG00000269019, SUGP2,
MIR640, ENSG00000259242, ZNF93, ZNF430, ENSG00000269107, ENSG00000283201, AC092329.4, ZNF91, AC011503.4, ZNF254, AC092279.1, AC005616.1, ENSG00000266910, ENSG00000267692, NUDT19, ENSG00000267475, ENSG00000267245, AC008738.7, CEBPG, AC010504.1, ZNF792, LOC124904701, FXYD3, LGI4, FXYD5,
LSR, ENSG00000288942, FFAR1, ENSG00000288731, ENSG00000289246, COX6B1, KMT2B, U2AF1L4, ENSG00000188223, PSENEN, ENSG00000267120, SDHAF1, ENSG00000266973, ZFP14, ZNF566, ZNF566-AS1, ZNF345, ENSG00000291239, ZNF568, SIPA1L3, WDR87, SPINT2, SPRED3, MAP4K1, EIF3K,
LGALS4, AC104534.1, AC011455.6, FBXO27, IFNL4, IFNL4P1, PAF1, MED29, EID2B, AC011500.3, CCNP, CYP2A6, CYP2A7, CYP2B7P, B9D2, AC243960.1, CEACAM21, MIR4323, SMG9, ZNF155, ZNF230, ZNF230-DT, ZNF284, ZNF226, AC138470.2,
ENSG00000267173, ZNF285, IGSF23, ENSG00000279095, BCL3, MIR8085, RELB, CLASRP, GEMIN7, BLOC1S3, ERCC2, DMWD, SYMPK, CCDC61, HIF3A, ENSG00000269151, PTGIR, DACT3-AS1, AC008622.2, ARHGAP35, ZC3H4, BBC3, DHX34, ENSG00000288827, AC010519.1,
LIG1, ZSWIM9, AC022154.1, FGF21, LOC105372432, PLEKHA4, BAX, AC026803.2, ENSG00000267685, HRC, ALDH16A1, RPL13A, PRR12, FUZ, ZNF473, JOSD2, ASPDH, CTU1, SIGLEC7, SIGLEC17P, ENSG00000268889, SIGLEC12, SIGLEC6, ENSG00000289967, FPR2,
ZNF841, ZNF616, PPP2R1A, ZNF480, AC010320.3, LOC137778871, ZNF600, ZNF816, ZNF816-ZNF321P, ZNF415, ZNF677, ZNF761, TPM3P9, NDUFA3, AC245052.1, ENSG00000224579, MIR4752, LAIR1, LENG9, LILRB1, LILRB4, ENSG00000225370, FCAR, RDH13, TNNT1,
TMEM86B, RPL28, ENSG00000279063, ZNF628, ENSG00000269859, ZNF865, CCDC106, EPN1, ZNF444, ENSG00000279794, GALP, AC006116.9, ZNF542P, ZNF667-AS1, ZNF667, ZNF471, ZNF543, ZNF548, ENSG00000269533, ZNF749, ZNF586, ZNF587, ZNF814, LOC124904784, ZNF497,
ENSG00000269054, ZNF324B, TRIM28, RN7SL525P, UBE2M, FAM110C, ENSG00000290112, AC010907.2, KIDINS220, MBOAT2, GRHL1, AC010969.1, ODC1, ENSG00000257135, NOL10, RN7SL832P, LINC01954, FLJ33534, CIMIP5, AC099344.2, LOC100506405, MIR3681HG, AC113608.2, ENSG00000214657, MYCN,
AC010745.4, RAD51AP2, VSNL1, LOC100507562, AC012506.2, ENSG00000224361, ENSG00000234946, MFSD2B, RNU6-370P, LOC124900541, ENSG00000233747, EFR3B, CIMIP2C, CENPA, KHK, ABHD1, GTF3C2, GTF3C2-AS2, FNDC4, LOC105374378, MRPL33, ENSG00000277035, ENSG00000227938, CLIP4, XDH,
EIF2AK2, ARL14EPP1, SULT6B1, CEBPZOS, PIRAT1, CYP1B1-AS1, LINC02613, ENSG00000227028, SLC8A1, AC009413.2, LINC01914, LINC01819, LOC107985876, ABCG5, ABCG8, ENSG00000219391, SLC3A1, ENSG00000233829, AC093732.2, MSH2, ENSG00000235369, AC139712.3, ERLEC1, ENSG00000115239, CIMIP6,
RNU6-433P, ENSG00000290071, ENSG00000227799, CCDC85A, ENSG00000228590, TMEM17, LGALSL, ENSG00000223935, LINC02579, AC007880.1, LINC02245, AC012370.1, LINC03050, ENSG00000226819, MEIS1, AC007403.1, ETAA1, LINC01829, ENSG00000284932, CNRIP1, PLEK, ENSG00000203395, ARHGAP25, ENSG00000283586, GFPT1,
NFU1, SNRNP27, MXD1, LINC01816, TEX261, LOC105374796, ENSG00000258881, NAGK, AC007881.3, ZNF638, CYP26B1, EXOC6B, FBXO41, ALMS1P1, NAT8, STAMBP, MTHFD2, AC073263.2, DCTN1, ENSG00000234521, LOC102724497, HK2, HK2-DT, POLE4, EVA1A-AS,
LOC124906195, GCFC2, AC005034.6, LINC01809, KCMF1, TCF7L1, ENSG00000229498, ENSG00000287628, RNF103, RMND5A, RNF103-CHMP3, CD8A, PLGLB2, KRCC1, THNSL2, IGKC, KCNIP3, ENSG00000233275, ENSG00000236750, ENSG00000291176, FAM178B, COX5B, AC092168.2, IL1R2, LINC01831,
MRPS9, MRPS9-AS2, RPL27AP4, ENSG00000240935, ENSG00000291125, GCC2-AS1, CCDC138, NPHP1, BCL2L11, AC068491.3, MIR4435-2HG, ANAPC1, TTL, ENSG00000231747, SLC20A1, IL1B, AMANZI, PAX8-AS1, ACTR3, AC110769.2, STEAP3-AS1, CFAP221, EPB41L5, LINC01101, TEX51,
NIFKP9, ERCC3, AC068282.1, PROC, RNU4-48P, AMMECR1L, SAP130, AC093787.2, MGAT5, ACMSD, R3HDM1, ZRANB3, UBXN4, ENSG00000237939, NXPH2, LRP1B, ZEB2-AS1, ENSG00000275372, ORC4, MBD5, MMADHC, MMADHC-DT, LINC01818, RND3, AC074099.1,
AC096589.1, CYTIP, ENSG00000231158, UPP2-IT1, BAZ2B-AS1, BAZ2B, LY75, LY75-CD302, RBMS1, MIR4785, AC008063.2, FIGN, GRB14, CSRNP3, GALNT3, AC009495.3, ENSG00000254552, STK39, NOSTRIN, ABCB11, GAD1, AC007405.2, CYBRD1, PDK1, ENSG00000225205,
CDCA7, AC016737.2, LINC01960, RNU6-1290P, HOXD8, ENSG00000237380, HOXD3, LINC01116, AC074286.1, IFT70A, PDE11A, CCDC141, ZNF385B, CWC22, AC068196.1, ITGA4, ENSG00000260742, DNAJC10, ZNF804A, LOC105373780, CALCRL, TFPI, GULP1, MIR1245A, MIR1245B
